arachidonic acid monooxygenase activity (GO:0008391)
Homo sapiens, miEAA, GO Annotations indirect mature

microRNAs (64):
hsa-miR-632 hsa-miR-7515 hsa-miR-374c-5p hsa-miR-200b-3p hsa-miR-3120-5p hsa-miR-9500 hsa-miR-6769a-5p hsa-miR-4680-5p hsa-miR-4514 hsa-miR-4288 hsa-miR-4781-3p hsa-miR-155-5p hsa-miR-1231 hsa-miR-620 hsa-miR-4676-3p hsa-miR-6809-3p hsa-miR-655-3p hsa-miR-3185 hsa-miR-4483 hsa-miR-6766-5p hsa-miR-6880-5p hsa-miR-4683 hsa-miR-6769b-5p hsa-miR-429 hsa-miR-6745
hsa-miR-4690-5p hsa-miR-4747-5p hsa-miR-892c-3p hsa-miR-4692 hsa-miR-1293 hsa-miR-3154 hsa-miR-3665 hsa-miR-4677-3p hsa-miR-6754-5p hsa-miR-452-5p hsa-miR-363-5p hsa-miR-4270 hsa-miR-6756-5p hsa-miR-200c-3p hsa-miR-296-3p hsa-miR-6888-3p hsa-miR-6757-5p hsa-miR-3664-5p hsa-miR-6748-5p hsa-miR-4679 hsa-miR-6808-5p hsa-miR-4768-5p hsa-miR-506-5p hsa-miR-654-5p hsa-miR-4736
hsa-miR-211-3p hsa-miR-3191-5p hsa-miR-26b-5p hsa-miR-6833-3p hsa-miR-940 hsa-miR-3127-5p hsa-miR-4294 hsa-miR-1270 hsa-miR-541-3p hsa-miR-8084 hsa-miR-6134 hsa-miR-4441 hsa-miR-6893-5p hsa-miR-5196-5p
